Organism: Homo sapiens
Source: Rat Genome Database disease ontology annotations
Evidence codes: EXP inferred from experiment; IAGP association of genotype and phenotype; IEA electronic annotation; IEP expression pattern; ISO sequence orthology

Genes annotated directly (5):
- BPTF (bromodomain PHD finger transcription factor): EXP from CTD; IAGP from OMIM; IAGP from ClinVar PMID:28492532
- FGFR2 (fibroblast growth factor receptor 2): IEP PMID:18804962
- IL6 (interleukin 6): EXP from CTD; IAGP from OMIM
- PIK3CG (phosphatidylinositol-4,5-bisphosphate 3-kinase catalytic subunit gamma): treatment, ISO PMID:21665152
- TP53 (tumor protein p53): IEA from GAD PMID:15118671

Further genes annotated to more specific terms (4):
BCL2, FGF2, IL32, KIR3DS1

Disease: Kaposi's sarcoma
A connective tissue cancer that derives from lymphatic endothelium, and derives from spindle cells, results in formation of vascular channels that fill with blood cells, has material basis in Human herpesvirus 8 (Rhadinovirus humangamma8).
Identifier: DOID:8632
Synonyms: Kaposi sarcoma; Kaposis sarcoma; multiple idiopathic pigmented hemangiosarcoma
Parent terms: is a sarcoma; is a connective tissue cancer; is a Herpesviridae Infections; is a Vascular Tissue Neoplasms
Child terms with annotated genes: Non-AIDS-Related Kaposi Sarcoma (1); Kaposiform Hemangioendothelioma (1); AIDS-Related Kaposi Sarcoma (2)
